# mometasone furoate

Organism: Homo sapiens
Source: Harmonizome dataset CTD Gene-Chemical Interactions
Set type: chemical
Association: gene-chemical associations by manual literature curation
Measurement: association by literature curation

A 2-furoate ester that has formula C27H30Cl2O6. (Chemical Entities of Biological Interest Ontology, CHEBI_47564)

Genes (12):
ABCB1, ABCG2, CSF2, CYP2C8, IL10, IL1B, NR3C1, PGR, SPP1, TGM2, TNF, VCAM1

Link: http://ctdbase.org/detail.go?type=chem&acc=C053915
